Organism: Homo sapiens
Source: miEAA, miRPathDB GO Molecular function mature

microRNAs (2):
hsa-miR-3146 hsa-miR-484

microRNA set: exonuclease activity
